# LYPD3

Organism: Homo sapiens
Source: miEAA, miRTarBase mature

microRNAs (11):
- hsa-miR-7-5p
- hsa-miR-335-5p
- hsa-miR-4729
- hsa-miR-6765-5p
- hsa-miR-1227-3p
- hsa-miR-4738-3p
- hsa-miR-455-5p
- hsa-miR-377-3p
- hsa-miR-1304-5p
- hsa-miR-8485
- hsa-miR-1827
